Gene set: Pentoxifylline
Species: Homo sapiens
Database: Harmonizome dataset HMDB Metabolites of Enzymes
Link: http://www.hmdb.ca/metabolites/HMDB14944
Set type: metabolite
Association: protein-metabolite associations by manual literature curation
Measurement: association by literature curation

Genes (7):
PDE4A ADORA2A PDE5A ADORA1 PDE4B CYP1A2 NT5E
